Gene set: North Carolina macular dystrophy
Species: Homo sapiens
Database: Enrichr library Rare Diseases AutoRIF ARCHS4 Predictions
Set type: genes associated with a disease
Resource: https://amp.pharm.mssm.edu/geneshot/

Genes (200):
A2M, ABCD1, ACP2, ACP5, ACSL1, AMPD3, ANXA11, APH1A, APOC1, ARAP1, ARHGAP31, ARHGEF10L, ARHGEF11, BCL3, C1QA, C1QC, C1R, C1S, C2, C3, C3AR1, C4A, CAPG, CAPNS1, CCR5,
CD14, CD163, CD4, CD68, CD81, CEBPB, CEBPD, CFB, CHMP4B, CHPF2, CHST15, CMKLR1, CREG1, CSF1R, CTDSP1, CTSA, CTSB, CTSD, CTSH, CTSL, CTSZ, CXCL16, CYP27A1, DRAM1, EHBP1L1,
EHD1, EMILIN2, ENG, EPAS1, EPHX1, FAM20C, FCGRT, FLVCR2, FOSL2, FTH1, FTL, FURIN, GAA, GAK, GM2A, GNAI2, GNS, GPR84, GPX1, GRINA, GRN, GSN, H6PD, HCK, HEXB,
HMOX1, HNMT, HS1BP3, ICAM1, IER3, IFI30, IFNGR2, IGF2R, IL13RA1, INF2, ISY1-RAB43, ITGB5, KHNYN, LACTB, LAMP1, LASP1, LGMN, LHFPL2, LILRB2, LILRB4, LRP1, LRP10, MAN2B1, MAP2K3, MAPKAPK2,
METRNL, MGAT1, MGAT4B, MMP14, MMP19, MOB3C, MSC, MVP, MYO9B, NAGLU, NFKB2, NINJ1, NPC2, NPL, NR1H3, NUCB1, OGFR, OSCAR, OSGIN1, PACSIN2, PFKFB3, PI4K2A, PIK3R5, PILRA, PIM3,
PLAUR, PLEKHM2, PLEKHO2, PLXNB2, PLXND1, PPARD, PRKCD, PSAP, PXDC1, RAB20, RAB35, RAB5C, RAB7B, RAPGEF1, RELB, RIPK1, RNF19B, RRAS, RRBP1, RXRA, S100A11, SBNO2, SDF4, SELENOP, SERPING1,
SIGLEC1, SIGLEC9, SIRPA, SLC12A4, SLC15A3, SLC16A3, SLC43A2, SLC49A3, SLC66A2, SLCO2B1, SNX9, SPHK1, SPI1, SPSB1, SQOR, SQSTM1, SRC, SRXN1, STAB1, STAT6, STK40, STOM, TBC1D2B, TCIRG1, TFE3,
TGFB1, TGFBR2, TGOLN2, TICAM1, TLN1, TLR2, TMBIM1, TMEM127, TMEM63B, TNFAIP2, TNFRSF1A, TNFRSF1B, TNIP1, TNS3, TOM1, TPP1, TRIM25, TSPAN4, TYMP, UNC93B1, VASP, VSIG4, WDR81, ZC3H12A, ZDHHC5
